FYTTD1
Homo sapiens, miEAA, miRTarBase mature

microRNAs (89):
- hsa-miR-1227-3p
- hsa-miR-1228-3p
- hsa-miR-1273h-5p
- hsa-miR-1288-5p
- hsa-miR-1343-3p
- hsa-miR-1468-3p
- hsa-miR-149-3p
- hsa-miR-17-3p
- hsa-miR-1827
- hsa-miR-1910-3p
- hsa-miR-222-3p
- hsa-miR-30a-5p
- hsa-miR-30b-3p
- hsa-miR-30b-5p
- hsa-miR-30c-1-3p
- hsa-miR-30c-2-3p
- hsa-miR-30c-5p
- hsa-miR-30d-5p
- hsa-miR-30e-5p
- hsa-miR-3122
- hsa-miR-3190-5p
- hsa-miR-3192-5p
- hsa-miR-3529-3p
- hsa-miR-3622a-3p
- hsa-miR-3622b-3p
- hsa-miR-3688-5p
- hsa-miR-3689a-3p
- hsa-miR-3689b-3p
- hsa-miR-3689c
- hsa-miR-374b-5p
- hsa-miR-375-3p
- hsa-miR-379-3p
- hsa-miR-383-3p
- hsa-miR-3913-5p
- hsa-miR-3926
- hsa-miR-411-3p
- hsa-miR-4276
- hsa-miR-4433a-3p
- hsa-miR-4470
- hsa-miR-450a-1-3p
- hsa-miR-4514
- hsa-miR-4537
- hsa-miR-4661-3p
- hsa-miR-4692
- hsa-miR-4728-5p
- hsa-miR-4768-3p
- hsa-miR-4786-5p
- hsa-miR-485-5p
- hsa-miR-488-3p
- hsa-miR-5094
- hsa-miR-5186
- hsa-miR-5190
- hsa-miR-548ag
- hsa-miR-548ai
- hsa-miR-548ba
- hsa-miR-548m
- hsa-miR-548s
- hsa-miR-550b-2-5p
- hsa-miR-5571-5p
- hsa-miR-5681a
- hsa-miR-569
- hsa-miR-5692a
- hsa-miR-5693
- hsa-miR-570-3p
- hsa-miR-570-5p
- hsa-miR-6089
- hsa-miR-618
- hsa-miR-6511a-5p
- hsa-miR-6513-5p
- hsa-miR-6730-5p
- hsa-miR-6742-3p
- hsa-miR-6765-3p
- hsa-miR-6779-5p
- hsa-miR-6780a-5p
- hsa-miR-6783-3p
- hsa-miR-6785-5p
- hsa-miR-6788-5p
- hsa-miR-6799-5p
- hsa-miR-6808-5p
- hsa-miR-6849-3p
- hsa-miR-6852-5p
- hsa-miR-6883-5p
- hsa-miR-6884-5p
- hsa-miR-6893-5p
- hsa-miR-7106-5p
- hsa-miR-7977
- hsa-miR-887-5p
- hsa-miR-939-3p
- hsa-miR-940
